ZNF71 (zinc finger protein 71)
Homo sapiens, ChEA3 tissue library, osteoblast

Content: genes co-expressed with the factor in samples of this tissue

Co-expressed genes (300):
FEM1A, PLEKHJ1, ZNF394, ESS2, PPP2R2D, BRAP, ZPR1, RGS9, TIMM13, PYM1, PEAK3, JMJD4, FRAT2, C19orf25, TIMM29, ZNF286B, GFOD2, CCNQ, GEMIN2, SLC25A33, TSSC4, GLRX5, FBXL18, H2BC8, TP53RK,
ZNF205, GCAT, RP11-395C17.1, FUOM, MIIP, PPP4C, BCL7C, ERVMER34-1, DNAAF2, RNASEH1, PUSL1, TSR3, HMOX2, RP5-864K19.6, CHCHD3, ZNF267, FABP5, PSMA7, HSD3BP5, NFKBIL1, GPM6A, RFXANK, CGAS, PSMD4, OXNAD1,
AIRIM, ZNF787, PEX16, H1-3, UQCC4, SERF1A, LSR, POP7, ATP6V0D2, ALKBH7, CEACAM8, ZNF2, ORAI1, ZSCAN2, AKIP1, RPP14, SACK1A, LIPE, ZNF576, H2BC11, NAP1L6P, CSKMT, DUSP12, ANKRD54, SET,
RPS2P5, ARIH2OS, H2AC8, STKLD1, PFDN2, PRAMEF1, TMED1, PLEKHO1, GTF2E1, SLC25A53, SURF6, CARD19, MAIP1, DNLZ, RPS19BP1, PFDN1, ANKRD39, EXOSC4, POLR3K, GNB1L, BOLA2, SSNA1, ZNF511, SPCS1, SAMD13,
HEPACAM, PTCD1, PRELID3B, H2AC11, ABHD1, H2BC17, MED18, TMEM38B, MICOS13, DNAJA2, THG1L, SDHAF1, HYAL2, CMC1, PCGF6, DDX49, POLR2J, TRMT61A, SLC2A3P4, LSM7, RP3-403A15.5, RHOH, TOMM40, NDUFC2, SMIM12,
NOVA2, RP11-709A23.2, PMAIP1, RP11-38O23.4, FCGR2A, ECE2, SNRPB2, MRPL14, SP8, C8orf88, UBE3D, RPP25, NELFA, BANP, ZFAND2A, COX16, EXOSC3, MTPAP, NDUFB1, RP11-106D4.3, RITA1, RAC3, TMEM203, MRPS17, ELOF1,
TYRO3P, R3HCC1, COMMD5, ANAPC11, MRPS12, MRGBP, MYO1F, MCRIP1, MOB2, NDUFA11, MSANTD3, L3MBTL4, AC007040.11, THAP7, PDE3B, NT5C, CIAO2B, NPM3, RP11-229P13.2, ZNF593, NDUFS7, CHCHD4, ZNHIT1, UQCC3, SEC61B,
TXNL4B, SERF1B, LIMD2, LENG1, H4C1, EEF1D, TMEM78, TWNK, C16orf54, MEIOC, BCL7A, RINL, RGS19, MZT2A, RP3-472M2.2, ZNF66, IGDCC3, H1-2, ZNF788P, ST18, RRP7A, DPPA4, PKIG, RPS20, SDF2L1,
HSPA14, H2BC9, DYRK4, RP11-106E7.1, TIMM10, SELENOM, MRPS26, SLC66A1, MZT2B, SH2D6, RNF168, BAZ1A, CAMTA1, LCMT2, AKR1C7P, CHURC1-FNTB, ENDOG, APIP, PTH2, PPP1R26P1, DCLRE1C, MED6, ZMYND19, GTF2F2, RPUSD4,
RP4-597J3.1, NPM1P11, C9orf152, LYSMD2, DOHH, LCORL, MRPL9, FARS2, ZNF850, FTH1P19, TIPIN, ZNF143, UBA52, MRPL55, GFER, MRPL18, NME6, RPL22L1, NT5C3B, SURF2, RNASEH2B, RRP8, H2BC7, GCSH, IFT22,
ALG14, RPS28P7, ZNF669, H3C8, SLX9, FUT2, ZNF250, SNRPD1, MKRN9P, CMC2, SYAP1, LLPH, ZNRD2, ST3GAL4, NSUN5, YARS2, SPANXB1, ZNF695, CCNB2P1, CTC-422A18.1, LMOD3, LRWD1, TXN, MRPL30, AGMAT,
ZNF428, GIMAP2, EAF2, ADRM1, NOP16, RNF7, MRPL23, CDC34, SMN2, SYCE3, NUDT6, RPP21, CCDC51, NECAB1, ATRIP, TPGS1, PHF14, WDR74, ZNF625, MBD3, CASP6, PTRH2, MRPL36, IHO1, PTPMT1
